Structure: midbrain neural rod
Species: Danio rerio
Database: Alliance of Genome Resources curated wild-type expression
Description: Portion of  neural rod  that gives rise to the midbrain neural tube.
Identifier: ZFA:0007032
Parent terms: is a anatomical entity; is a portion of tissue; part of anterior neural rod
Aspect: zebrafish anatomy

Genes expressed here (89):
- ackr3a (atypical chemokine receptor 3a): (Segmentation:5-9 somites, RNA in situ) PMID:23382464
- ackr3b (atypical chemokine receptor 3b): (Segmentation:5-9 somites, RNA in situ) PMID:23382464
- adamts18 (ADAM metallopeptidase with thrombospondin type 1 motif, 18): (Segmentation:1-4 somites, RNA in situ); (Segmentation:5-9 somites, RNA in situ); 1 more
- atr (ATR checkpoint kinase): (Segmentation:5-9 somites, RNA in situ) PMID:26908596
- auts2a (activator of transcription and developmental regulator AUTS2 a): (Segmentation:5-9 somites, RNA in situ) PMID:28626003
- bckdk (branched chain keto acid dehydrogenase kinase): (Segmentation:5-9 somites, RNA in situ)
- bhlhe22 (basic helix-loop-helix family, member e22): (Segmentation:5-9 somites, RNA in situ)
- bmpr1ba (bone morphogenetic protein receptor type 1Ba): (Segmentation:10-13 somites, RNA in situ); (Segmentation:5-9 somites, RNA in situ); 1 more
- boc (BOC cell adhesion associated, oncogene regulated): (Segmentation:5-9 somites, RNA in situ) PMID:15776441
- csrnp1b (cysteine and serine rich nuclear protein 1b): (Segmentation:5-9 somites, RNA in situ) PMID:19544579
- dbx1a (developing brain homeobox 1a): (Segmentation:5-9 somites, RNA in situ) PMID:7907015
- dkk1b (dickkopf WNT signaling pathway inhibitor 1b): (Segmentation:5-9 somites, RNA in situ) PMID:10625541
- dmbx1a (diencephalon/mesencephalon homeobox 1a): (Segmentation:5-9 somites, RNA in situ) PMID:16733737; (Segmentation:5-9 somites, RNA in situ) PMID:14660549; 1 more
- dmbx1b (diencephalon/mesencephalon homeobox 1b): (Segmentation:5-9 somites, RNA in situ) PMID:16733737
- ebf2 (EBF transcription factor 2): (Segmentation:5-9 somites, RNA in situ) PMID:9784615
- efna2a (ephrin A2a): (Segmentation:5-9 somites, RNA in situ)
- emilin1a (elastin microfibril interfacer 1a): (Segmentation:5-9 somites, RNA in situ) PMID:18095348
- enc3 (ectodermal-neural cortex 3): (Segmentation:5-9 somites, RNA in situ)
- esf1 (ESF1 nucleolar pre-rRNA processing protein): (Segmentation:5-9 somites, RNA in situ) PMID:30073783; (Segmentation:10-13 somites, RNA in situ) PMID:30073783
- etv4 (ETS variant transcription factor 4): (Segmentation:5-9 somites, RNA in situ) PMID:9671318
- exd1 (exonuclease 3'-5' domain containing 1): (Segmentation:10-13 somites, RNA in situ); (Segmentation:1-4 somites, RNA in situ); 1 more
- fbrsl1 (fibrosin like 1): (Segmentation:5-9 somites, RNA in situ) PMID:28626003; (Segmentation:10-13 somites, RNA in situ) PMID:28626003
- fgfr2 (fibroblast growth factor receptor 2): (Segmentation:5-9 somites, RNA in situ) PMID:14516681
- fosaa (Fos proto-oncogene, AP-1 transcription factor subunit a): (Segmentation:5-9 somites, RNA in situ) PMID:36077499
- fosab (Fos proto-oncogene, AP-1 transcription factor subunit b): (Segmentation:5-9 somites, RNA in situ) PMID:36077499
- fosl2 (FOS like 2, AP-1 transcription factor subunit): (Segmentation:5-9 somites, RNA in situ) PMID:36077499
- foxa2 (forkhead box A2): (Segmentation:5-9 somites, RNA in situ) PMID:7600991
- foxb1b (forkhead box B1b): (Segmentation:5-9 somites, RNA in situ) PMID:9778500
- foxd2 (forkhead box D2): (Segmentation:10-13 somites, RNA in situ) PMID:9683740
- fsta (follistatin a): (Segmentation:5-9 somites, RNA in situ) PMID:31312422
- gbx2 (gastrulation brain homeobox 2): (Segmentation:5-9 somites, RNA in situ) PMID:16611693
- gli3 (GLI family zinc finger 3): (Segmentation:5-9 somites, RNA in situ) PMID:15617692
- her4.1 (hairy-related 4, tandem duplicate 1): (Segmentation:5-9 somites, RNA in situ) PMID:17134690; (Segmentation:5-9 somites, RNA in situ) PMID:19084503
- her8a (hairy-related 8a): (Segmentation:5-9 somites, RNA in situ) PMID:21586122
- hes1 (hes family bHLH transcription factor 1): (Segmentation:5-9 somites, RNA in situ) PMID:40228713
- id2a (inhibitor of DNA binding 2a): (Segmentation:5-9 somites, RNA in situ) PMID:16252281
- id:ibd2031 (id:ibd2031): (Segmentation:5-9 somites, RNA in situ)
- id:ibd2217 (id:ibd2217): (Segmentation:5-9 somites, RNA in situ)
- irx1b (iroquois homeobox 1b): (Segmentation:5-9 somites, RNA in situ) PMID:16217788
- irx3b (iroquois homeobox 3b): (Segmentation:5-9 somites, RNA in situ) PMID:16217788
- irx7 (iroquois homeobox 7): (Segmentation:5-9 somites, RNA in situ) PMID:15175248
- jag2b (jagged canonical Notch ligand 2b): (Segmentation:1-4 somites, RNA in situ); (Segmentation:5-9 somites, RNA in situ); 1 more
- lmx1ba (LIM homeobox transcription factor 1, beta a): (Segmentation:5-9 somites, RNA in situ) PMID:15944182
- lmx1bb (LIM homeobox transcription factor 1, beta b): (Segmentation:5-9 somites, RNA in situ) PMID:15944182
- lrrtm1 (leucine rich repeat transmembrane neuronal 1): (Segmentation:10-13 somites, RNA in situ); (Segmentation:1-4 somites, RNA in situ); 1 more
- mab21l2 (mab-21-like 2): (Segmentation:5-9 somites, RNA in situ) PMID:16611693; (Segmentation:5-9 somites, RNA in situ) PMID:11677058
- mcm2 (minichromosome maintenance complex component 2): (Segmentation:5-9 somites, RNA in situ) PMID:30329080
- meis1b (Meis homeobox 1 b): (Segmentation:5-9 somites, RNA in situ) PMID:20809932; (Segmentation:5-9 somites, RNA in situ) PMID:22448256; 2 more
- met (MET proto-oncogene, receptor tyrosine kinase): (Segmentation:5-9 somites, RNA in situ) PMID:19732764
- msx1a (muscle segment homeobox 1a): (Segmentation:5-9 somites, RNA in situ) PMID:16631154; (Segmentation:5-9 somites, RNA in situ) PMID:24747731
- msx1b (muscle segment homeobox 1b): (Segmentation:5-9 somites, RNA in situ) PMID:16631154; (Segmentation:5-9 somites, RNA in situ) PMID:21999883
- msx3 (muscle segment homeobox 3): (Segmentation:5-9 somites, RNA in situ) PMID:16631154
- nav2b (neuron navigator 2b): (Segmentation:10-13 somites, RNA in situ); (Segmentation:1-4 somites, RNA in situ); 1 more
- ndst2b (N-deacetylase/N-sulfotransferase (heparan glucosaminyl) 2b): (Segmentation:5-9 somites, RNA in situ) PMID:25767878
- negr1 (neuronal growth regulator 1): (Segmentation:5-9 somites, RNA in situ) PMID:38540422
- nr2f1a (nuclear receptor subfamily 2, group F, member 1a): (Segmentation:1-4 somites, RNA in situ); (Segmentation:5-9 somites, RNA in situ) PMID:22836912; 2 more
- nr2f1b (nuclear receptor subfamily 2, group F, member 1b): (Segmentation:10-13 somites, RNA in situ); (Segmentation:5-9 somites, RNA in situ); 1 more
- nr2f2 (nuclear receptor subfamily 2, group F, member 2): (Segmentation:5-9 somites, RNA in situ); (Segmentation:1-4 somites, RNA in situ); 1 more
- nr2f5 (nuclear receptor subfamily 2, group F, member 5): (Segmentation:10-13 somites, RNA in situ) PMID:22836912; (Segmentation:5-9 somites, RNA in situ) PMID:22836912
- nr2f6b (nuclear receptor subfamily 2, group F, member 6b): (Segmentation:1-4 somites, RNA in situ); (Segmentation:5-9 somites, RNA in situ); 1 more
- otx1 (orthodenticle homeobox 1): (Segmentation:5-9 somites, RNA in situ) PMID:30080849; (Segmentation:5-9 somites, RNA in situ) PMID:7893604; 2 more
- otx2a (orthodenticle homeobox 2a): (Segmentation:5-9 somites, RNA in situ) PMID:8619954
- otx2b (orthodenticle homeobox 2b): (Segmentation:5-9 somites, RNA in situ) PMID:14660549; (Segmentation:5-9 somites, RNA in situ) PMID:16611693; 4 more
- pax2a (paired box 2a): (Segmentation:5-9 somites, immunohistochemistry) PMID:1361000; (Segmentation:5-9 somites, RNA in situ) PMID:22466506; 2 more
- pax3a (paired box 3a): (Segmentation:5-9 somites, RNA in situ) PMID:18417109
- pax3b (paired box 3b): (Segmentation:5-9 somites, RNA in situ) PMID:18417109
- pax7a (paired box 7a): (Segmentation:5-9 somites, RNA in situ) PMID:18417109
- pcdh19 (protocadherin 19): (Segmentation:5-9 somites, RNA in situ) PMID:19615992
- pdgfaa (platelet-derived growth factor alpha polypeptide a): (Segmentation:5-9 somites, RNA in situ) PMID:18264099
- qkib (QKI, KH domain containing, RNA binding b): (Segmentation:5-9 somites, RNA in situ) PMID:26727370
- scube2 (signal peptide, CUB domain, EGF-like 2): (Segmentation:5-9 somites, RNA in situ) PMID:15660164
- sema3aa (sema domain, immunoglobulin domain (Ig), short basic domain, secreted, (semaphorin) 3Aa): (Segmentation:10-13 somites, RNA in situ) PMID:10386838; (Segmentation:5-9 somites, RNA in situ) PMID:10386838
- sfrp5 (secreted frizzled-related protein 5): (Segmentation:5-9 somites, RNA in situ) PMID:16504595
- slc12a4 (solute carrier family 12 member 4): (Segmentation:5-9 somites, RNA in situ); (Segmentation:10-13 somites, RNA in situ); 1 more
- slc4a2a (solute carrier family 4 member 2a): (Segmentation:5-9 somites, RNA in situ) PMID:15914778
- snai1b (snail family zinc finger 1b): (Segmentation:5-9 somites, RNA in situ) PMID:16344459
- sox11a (SRY-box transcription factor 11a): (Segmentation:5-9 somites, RNA in situ)
- sox19a (SRY-box transcription factor 19a): (Segmentation:5-9 somites, RNA in situ) PMID:21586122
- sox19b (SRY-box transcription factor 19b): (Segmentation:5-9 somites, RNA in situ) PMID:21586122
- sox2 (SRY-box transcription factor 2): (Segmentation:5-9 somites, RNA in situ)
- sox9b (SRY-box transcription factor 9b): (Segmentation:5-9 somites, RNA in situ) PMID:21999883
- tcf7 (transcription factor 7): (Segmentation:5-9 somites, RNA in situ) PMID:15765502
- tshz3a (teashirt zinc finger homeobox 3a): (Segmentation:5-9 somites, RNA in situ) PMID:21714061
- wnk1b (WNK lysine deficient protein kinase 1b): (Segmentation:10-13 somites, RNA in situ); (Segmentation:5-9 somites, RNA in situ); 1 more
- wnt4 (wingless-type MMTV integration site family, member 4): (Segmentation:5-9 somites, RNA in situ) PMID:14660549
- wnt7ba (wingless-type MMTV integration site family, member 7Ba): (Segmentation:5-9 somites, RNA in situ) PMID:21300182
- wnt7bb (wingless-type MMTV integration site family, member 7Bb): (Segmentation:5-9 somites, RNA in situ) PMID:21300182
- zbtb16a (zinc finger and BTB domain containing 16a): (Segmentation:5-9 somites, RNA in situ) PMID:20080956
- zic2a (zic family member 2 (odd-paired homolog, Drosophila), a): (Segmentation:5-9 somites, RNA in situ) PMID:19470582
